Set: VM-CUB-1
Species: Homo sapiens
Database: Harmonizome dataset COSMIC Cell Line Gene Mutation Profiles
Description: disease: carcinoma, transitional cell (Cell Line Ontology, CLO_0009545)
Set type: cell line
Association: gene-cell line associations by mutation of gene in cell line
Measurement: gene mutation by data aggregation

Genes (664):
MAGED2, PRMT8, PTBP3, ABHD14B, H4C12, ACO1, NEUROG2, SUN1, WBP11, DTHD1, WIZ, FBXW10B, NIPAL3, SLC37A1, DHX37, BCR, L3MBTL2, PPP4R3A, ZNF724, ZNF729, EXOSC9, SEMA5A, ZNF175, NUDCD2, PCDHB11,
SMYD3, ZNF19, SCGN, VWF, DERL2, KIF1C, PIK3R5, ZNF44, MPZL3, ZRSR2P1, APOBEC3H, ZBTB37, RNF157, TBXAS1, BCLAF1, TP53, NOC2L, CCZ1, ALOXE3, SLC25A17, RBM28, HDAC5, EIF3I, HDGF, GOLGA6C,
GRK2, GALNT11, DNAH2, DIO3, ASTN1, MBD5, FOXP2, SLC6A3, SPEF2, PANX3, CENPF, GPATCH1, ATP7A, MYO3A, ERF, TNIK, KAT14, MAGEB4, ABCC12, USP51, NAP1L3, SKA2P1, SYMPK, GLG1, PLOD2,
RELN, HUS1, ARID1A, PTPRF, CELSR1, ABTB3, CST2, BRAP, TAF6, ZNF256, HFM1, CUBN, PLA2G4A, NFATC4, PLEKHA6, PPP5C, RTF2, PIK3C2G, MGAM, ZDHHC20, STK11IP, ZNF543, KDM4B, PPP2R3C, RGS22,
FERMT1, PBXIP1, MYH4, ZNF516, SIGLEC1, NCSTN, AKR1D1, DMRTA1, GRAMD2A, NIBAN1, EPB41L1, EXOC7, SYT4, KRTAP5-2, BUB1, KIR2DL1, USO1, FLG2, F11, ZNF638, GREM2, LRRC41, SLC12A7, GLIS3, NLRP14,
RBM26, PASD1, IFT172, ARFGEF1, OPCML, BTBD2, BTBD8, CCSER1, TOP3B, TRPV1, ANKRD30B, ASH1L, SCGB1D4, PPOX, CDS2, SPANXN3, PRAMEF2, ZNF80, DBF4B, TTC21A, SCN3A, CNEP1R1, GGCT, FRA10AC1, FZD1,
MDN1, MTOR, SERF2, CACNG4, G6PD, PHKA1, CEP95, HLA-B, ARFGAP3, VPS39, TBC1D9B, C1QTNF1, NUDC, OSBP, SCN5A, DLC1, GARS1, FGFR2, SLC6A15, C20orf204, P2RX6, SHC3, CDA, NAT1, IL12RB1,
GOPC, SERPINA5, ZNF493, OR5H2, TONSL, LCK, ADGRA2, FLYWCH1, HNF4A, HRC, TMEM200A, FAT3, MAP3K2, RHOBTB3, OR5AP2, OR5B21, KIF5C, ELL, H3C1, ZNF57, ABCG8, LRP6, MKS1, KCTD3, KCNT1,
ERV3-1, ADNP, PRICKLE2, SAMD1, ZNF286A, E2F8, NTAQ1, NDEL1, ALPK2, ALDH16A1, ZBTB49, ADRA2A, GNL1, MAPDA, ZFYVE26, MRPL58, GATAD2B, PLEKHH2, TCERG1, ADGRG4, FBN1, HES4, CDH23, RPN1, FBP2,
ART4, MARK3, VGF, CCL27, PTPRZ1, PPFIA3, ABCC3, DNAAF11, PCDH9, TET2, IFNGR2, NCOA3, PDP1, RNASE9, SUCLA2, TDRKH, RETSAT, RAD51AP2, KIF4A, CHMP4A, IGSF3, LIPC, H2AC25, KIAA1671, SLC9C1,
FAM114A2, AKAP6, ZNF189, LRFN5, COL21A1, NAA15, MUC2, CNN1, RNF146, MUC16, RNF186, NR2C1, ARHGEF11, ARPP21, PLCH1, ALDH1L2, MALT1, PGAP6, RNF111, COL15A1, SYNRG, CTTNBP2, MLXIP, BTN2A2, ARAP2,
PITPNM3, GARRE1, SERPINA12, SALL1, GLTP, PPP2R3A, PSEN1, CYC1, CUX1, CCDC39, SPATA31D4, CAMKV, AGBL4, AJAP1, FHIT, TMEM94, FBN2, PSMB10, REG1B, CAMK4, TRIM7, DHRS11, CAPN10, MAST2, ZNHIT6,
MAP3K9, SEC13, GRAMD1C, NCOR1, COBLL1, TRPM4, SLCO4C1, ABI3BP, GPN2, KMT2D, PEX5L, CACNA2D3, STRN4, MYH10, CEP290, YWHAB, IGFBP3, PADI2, SLC49A4, AKAP1, OVGP1, NUP107, SPATA9, MAPK1, SPATS2,
LRRC28, CDK17, TMPRSS11B, DDB1, TRRAP, UBA3, MTRR, KIF15, CD163, FAM185A, SLC11A2, CALB1, ABCD4, XRCC5, ZDHHC3, ZNF285, LAMA1, TMEM132E, CLSTN3, MST1R, FBF1, NLRP2, KALRN, ZDHHC2, RPTOR,
GHDC, TENT5B, MAP3K10, ZNF71, TTC6, RNF215, NLRP12, TOR1AIP1, APC, RNF10, ZACN, IZUMO2, PLXND1, ZFP62, TGM3, HLA-DOA, SPATA16, MAP1S, EMX2, ITFG1, ZNF233, OR4N2, UBE3C, PPARA, ESRP2,
OR52N5, KIR2DL3, TRHDE, TP53BP1, TSPYL5, LGI4, MTMR2, PAPOLA, ADAMTS15, PDLIM3, BEND5, AP5Z1, KREMEN2, TRMT61A, GPR37, IRF3, RHO, GPNMB, SEMA4G, PATJ, FPR2, BMP15, CREBBP, NAF1, POLD3,
PIK3CA, MYH8, PRELID3B, SGK3, SOX17, ADGRV1, FGD4, NSD2, TXNRD1, ITGB3BP, OR51I2, NDST3, ATM, GCN1, MUC5B, RSPH6A, SH3RF1, LRRC32, RIMBP2, GABRB1, VCF2, WDR17, ELMO1, DCLRE1B, LYST,
ATF2, CARD10, SSH3, MARCHF10, ZNF677, RPL5, SPTBN1, CNTLN, CPXM2, DSTYK, BAX, GPR149, KRT5, DYSF, DNAH5, TMTC1, ARGLU1, PRKACB, ATP1A2, IGFL2, OR6C70, UNC5D, LRRTM3, POLD1, DET1,
CACNA1E, SENP5, ZNF132, EVC2, CELSR3, DOCK2, NMUR2, MRPL16, ITGAX, ACSBG1, ABL1, SLC27A3, FAM13A, LRRC53, FSTL1, TG, MYO1B, KRTAP1-3, PAPPA2, ANKRD11, GMPR, POLRMT, SRP9P1, ASXL2, MYO18A,
STAG2, LRP8, GLB1L, CCS, FRMPD4, HLA-C, CARD6, BRCA1, SYNPO, GJA9, XPO6, OBSCN, BAAT, ZNF641, EPHX2, SRRM2, NFX1, GOSR2, PRR19, STARD13, CMKLR1, OR2T11, GRM1, ZZZ3, CFTR,
DESI2, NCAPH, GNB2, GTF2IRD2, SMC3, SIN3B, ERBB2, ACOT4, MASP1, UNC50, GPAA1, TIE1, PPP1CA, OR5M8, STXBP6, ZSCAN2, BAD, COL6A6, PTGER4, NTN3, ESPL1, PLPPR4, ASAP2, H4C3, KLK11,
POP1, TNXB, ABCD1, KYNU, SAMD3, NWD1, PRKCG, SPATA31D1, TBC1D31, GP5, NPEPPS, LAS1L, ADAM19, RTL8C, KEAP1, RNF213, ZZEF1, CDH8, ZNF112, ZNF207, ABCA3, ROBO2, CIAO3, DNM2, PDZD8,
SV2A, RND2, PGAM2, PDE3A, ITGA6, TXNDC9, DNAH11, ATAD2, MST1, DRD2, CDKN2A, MED19, PPARD, ZNF335, PIK3AP1, MTMR10, FXYD1, CLSTN1, NALCN, SPOP, ZSCAN30, OR14I1, ITGB8, SKIC2, CSHL1,
FASTKD3, CLASP2, POM121L3P, DMBT1, ENOX2, FAM167A, MUC4, SLC26A7, GPX6, CTSS, SETD1A, HRH2, GOLGA3, PCDH15, OR52E2, LCAT, XPNPEP3, PRPSAP1, DNM1L, STT3B, TCIRG1, ASPHD2, TRPS1, ETV6, KDM6A,
KCNK9, SMARCAD1, LRP1B, NIN, SLC32A1, N4BP3, ADAMTS12, ABCA13, DHRS3, HK3, GPSM2, ZNF473, COL14A1, ZNF14, ABCA5, STT3A, TRIM36, HPS5, PTPN11, OVCH2, ACACA, SNX31, DNAH3, FHIP2B, MYT1L,
ATRX, ATG2B, TTN, MUC5AC, UTP25, RBL2, OR11L1, ETFBKMT, PLEKHH1, ASXL1, DNAH10, MACF1, GJA5, LMO7, STAM2, ZNF692, WDR41, RFPL4B, PIEZO2, ABHD3, USF3, KIAA0586, PTPN18, PSMB4, EP300,
PARP10, PKD1L1, FLRT2, PTK2, ATP8B2, SERPINA1, GPKOW, CDO1, TAS2R31, UBXN7, TSSK2, ADAMTS7, CD1B, PDZRN3
